Barr body
Canis lupus familiaris, Gene Ontology annotations

A structure found in a female mammalian cell containing an unpaired X chromosome that has become densely heterochromatic, silenced and localized at the nuclear periphery.

Identifier: GO:0001740
Parent terms: is a nuclear chromosome; is a X chromosome
Aspect: cellular component
Evidence codes: IBA biological aspect of ancestor; IEA electronic annotation

Genes annotated directly (4):
- MACROH2A2 (macroH2A.2 histone): located in, IEA
- MACROH2A1 (macroH2A.1 histone): located in, IEA
- SMCHD1 (structural maintenance of chromosomes flexible hinge domain containing 1): is active in, IBA | located in, IEA
- LRIF1 (ligand dependent nuclear receptor interacting factor 1): located in, IEA
